# positive regulation of osteoblast proliferation (GO:0033690)

Organism: Homo sapiens
Source: miEAA, GO Annotations indirect mature

microRNAs (179):
hsa-miR-100-5p hsa-miR-106a-5p hsa-miR-106b-3p hsa-miR-106b-5p hsa-miR-1204 hsa-miR-1226-5p hsa-miR-122b-5p hsa-miR-1236-3p hsa-miR-124-3p hsa-miR-1258 hsa-miR-1261 hsa-miR-1262 hsa-miR-1277-5p hsa-miR-1297 hsa-miR-1303 hsa-miR-1304-3p hsa-miR-1307-3p hsa-miR-1323 hsa-miR-1343-3p hsa-miR-142-3p hsa-miR-155-5p hsa-miR-17-5p hsa-miR-183-5p hsa-miR-186-5p hsa-miR-190a-3p
hsa-miR-1913 hsa-miR-1976 hsa-miR-200b-3p hsa-miR-200c-3p hsa-miR-205-5p hsa-miR-20a-3p hsa-miR-20a-5p hsa-miR-20b-5p hsa-miR-2114-3p hsa-miR-214-3p hsa-miR-22-3p hsa-miR-23a-5p hsa-miR-23b-5p hsa-miR-26a-5p hsa-miR-26b-5p hsa-miR-29a-5p hsa-miR-302a-5p hsa-miR-30a-3p hsa-miR-3126-5p hsa-miR-3133 hsa-miR-3153 hsa-miR-3154 hsa-miR-3156-3p hsa-miR-3161 hsa-miR-3189-5p
hsa-miR-3191-5p hsa-miR-324-3p hsa-miR-335-5p hsa-miR-342-5p hsa-miR-3609 hsa-miR-3622a-3p hsa-miR-3622b-3p hsa-miR-3664-5p hsa-miR-3681-5p hsa-miR-376b-5p hsa-miR-376c-5p hsa-miR-3912-5p hsa-miR-3924 hsa-miR-3973 hsa-miR-412-3p hsa-miR-4263 hsa-miR-4279 hsa-miR-4284 hsa-miR-429 hsa-miR-4301 hsa-miR-4463 hsa-miR-4465 hsa-miR-450a-1-3p hsa-miR-4510 hsa-miR-4536-5p
hsa-miR-455-3p hsa-miR-4638-5p hsa-miR-4651 hsa-miR-4652-3p hsa-miR-4664-5p hsa-miR-4698 hsa-miR-4701-3p hsa-miR-4722-3p hsa-miR-4743-3p hsa-miR-4758-3p hsa-miR-4768-5p hsa-miR-4772-3p hsa-miR-4778-5p hsa-miR-4799-5p hsa-miR-5001-3p hsa-miR-500b-3p hsa-miR-5011-5p hsa-miR-505-3p hsa-miR-508-5p hsa-miR-512-5p hsa-miR-515-5p hsa-miR-519d-3p hsa-miR-519e-5p hsa-miR-526b-3p hsa-miR-532-3p
hsa-miR-542-3p hsa-miR-548ah-5p hsa-miR-548l hsa-miR-548o-3p hsa-miR-5571-5p hsa-miR-558 hsa-miR-5586-3p hsa-miR-5695 hsa-miR-5697 hsa-miR-5699-5p hsa-miR-576-5p hsa-miR-604 hsa-miR-607 hsa-miR-608 hsa-miR-6127 hsa-miR-6129 hsa-miR-6130 hsa-miR-6133 hsa-miR-615-3p hsa-miR-622 hsa-miR-630 hsa-miR-634 hsa-miR-647 hsa-miR-6512-3p hsa-miR-6516-5p
hsa-miR-660-3p hsa-miR-6720-5p hsa-miR-6727-3p hsa-miR-6728-3p hsa-miR-6733-5p hsa-miR-6734-5p hsa-miR-6736-5p hsa-miR-6737-5p hsa-miR-6739-5p hsa-miR-6740-3p hsa-miR-6741-3p hsa-miR-6742-3p hsa-miR-6747-3p hsa-miR-6747-5p hsa-miR-6750-5p hsa-miR-6754-3p hsa-miR-6756-5p hsa-miR-6757-5p hsa-miR-6762-3p hsa-miR-6766-5p hsa-miR-6772-3p hsa-miR-6776-5p hsa-miR-6778-3p hsa-miR-6783-3p hsa-miR-6791-3p
hsa-miR-6809-3p hsa-miR-6812-5p hsa-miR-6817-3p hsa-miR-6819-5p hsa-miR-6822-5p hsa-miR-6823-3p hsa-miR-6829-3p hsa-miR-6833-3p hsa-miR-6834-5p hsa-miR-6836-3p hsa-miR-6837-3p hsa-miR-6844 hsa-miR-6845-3p hsa-miR-6849-3p hsa-miR-6849-5p hsa-miR-6852-5p hsa-miR-6873-3p hsa-miR-6875-5p hsa-miR-6890-3p hsa-miR-7110-3p hsa-miR-7153-3p hsa-miR-7155-5p hsa-miR-7515 hsa-miR-766-3p hsa-miR-8063
hsa-miR-891a-3p hsa-miR-93-5p hsa-miR-939-3p hsa-miR-942-5p
